Organism: Homo sapiens
Source: miEAA, GO Annotations indirect mature

microRNAs (148):
hsa-let-7b-5p, hsa-let-7c-5p, hsa-miR-1-3p, hsa-miR-103a-3p, hsa-miR-106a-3p, hsa-miR-106a-5p, hsa-miR-107, hsa-miR-122-5p, hsa-miR-124-3p, hsa-miR-126-3p, hsa-miR-1267, hsa-miR-1277-5p, hsa-miR-1289, hsa-miR-136-5p, hsa-miR-143-5p, hsa-miR-1468-3p, hsa-miR-146a-5p, hsa-miR-148a-5p, hsa-miR-16-5p, hsa-miR-181a-5p, hsa-miR-181b-5p, hsa-miR-181c-3p, hsa-miR-181c-5p, hsa-miR-181d-5p, hsa-miR-183-5p,
hsa-miR-188-5p, hsa-miR-190a-3p, hsa-miR-1913, hsa-miR-193b-3p, hsa-miR-194-5p, hsa-miR-196a-5p, hsa-miR-197-3p, hsa-miR-19a-3p, hsa-miR-19b-3p, hsa-miR-200a-3p, hsa-miR-204-5p, hsa-miR-205-5p, hsa-miR-2053, hsa-miR-20a-5p, hsa-miR-211-5p, hsa-miR-214-3p, hsa-miR-217-5p, hsa-miR-219a-2-3p, hsa-miR-23b-3p, hsa-miR-24-3p, hsa-miR-2681-5p, hsa-miR-26b-5p, hsa-miR-298, hsa-miR-29a-5p, hsa-miR-302a-5p,
hsa-miR-30e-3p, hsa-miR-3124-3p, hsa-miR-3194-5p, hsa-miR-3198, hsa-miR-32-5p, hsa-miR-320a-3p, hsa-miR-324-3p, hsa-miR-335-5p, hsa-miR-339-5p, hsa-miR-34a-5p, hsa-miR-361-5p, hsa-miR-3613-3p, hsa-miR-3646, hsa-miR-3658, hsa-miR-3662, hsa-miR-3667-3p, hsa-miR-367-5p, hsa-miR-3688-3p, hsa-miR-381-3p, hsa-miR-382-5p, hsa-miR-3919, hsa-miR-3920, hsa-miR-3925-5p, hsa-miR-3944-5p, hsa-miR-412-3p,
hsa-miR-4261, hsa-miR-4277, hsa-miR-4279, hsa-miR-4286, hsa-miR-4294, hsa-miR-4309, hsa-miR-4313, hsa-miR-4326, hsa-miR-4423-5p, hsa-miR-4426, hsa-miR-4468, hsa-miR-4534, hsa-miR-4645-3p, hsa-miR-4647, hsa-miR-4662b, hsa-miR-4684-3p, hsa-miR-4698, hsa-miR-4699-5p, hsa-miR-4714-5p, hsa-miR-4724-5p, hsa-miR-4778-3p, hsa-miR-484, hsa-miR-486-5p, hsa-miR-5011-5p, hsa-miR-503-3p,
hsa-miR-505-3p, hsa-miR-5088-3p, hsa-miR-5197-5p, hsa-miR-541-5p, hsa-miR-548aj-5p, hsa-miR-548av-3p, hsa-miR-548aw, hsa-miR-548f-5p, hsa-miR-548g-3p, hsa-miR-548g-5p, hsa-miR-548j-3p, hsa-miR-548x-5p, hsa-miR-556-3p, hsa-miR-5584-3p, hsa-miR-578, hsa-miR-581, hsa-miR-584-3p, hsa-miR-605-5p, hsa-miR-623, hsa-miR-6501-5p, hsa-miR-6514-5p, hsa-miR-656-5p, hsa-miR-670-5p, hsa-miR-6729-3p, hsa-miR-6734-3p,
hsa-miR-6752-3p, hsa-miR-6754-3p, hsa-miR-6807-3p, hsa-miR-6812-3p, hsa-miR-6858-3p, hsa-miR-6866-3p, hsa-miR-6868-3p, hsa-miR-6870-3p, hsa-miR-6875-3p, hsa-miR-744-3p, hsa-miR-7856-5p, hsa-miR-8076, hsa-miR-8082, hsa-miR-877-3p, hsa-miR-888-5p, hsa-miR-891a-5p, hsa-miR-922, hsa-miR-92a-3p, hsa-miR-92b-3p, hsa-miR-93-3p, hsa-miR-93-5p, hsa-miR-942-5p, hsa-miR-98-5p

microRNA set: cytoplasmic sequestering of NF-kappaB (GO:0007253)
